# ELOC (elongin C)

Organism: Homo sapiens
Source: RegNetwork

Targets (14):
- CUL2 (cullin 2)
- ELOA2 (elongin A2)
- ELOA3P (elongin A3, pseudogene)
- ELOB (elongin B)
- EPAS1 (endothelial PAS domain protein 1)
- HIF1A (hypoxia inducible factor 1 subunit alpha)
- LRRC41 (leucine rich repeat containing 41)
- MED8 (mediator complex subunit 8)
- SOCS1 (suppressor of cytokine signaling 1)
- SOCS3 (suppressor of cytokine signaling 3)
- SOCS6 (suppressor of cytokine signaling 6)
- USP33 (ubiquitin specific peptidase 33)
- VHL (von Hippel-Lindau tumor suppressor)
- ZYG11B (zyg-11 family member B, cell cycle regulator)
